cinoxacin
Homo sapiens, DSigDB

Evidence: approved drug, PubChem bioassay activity

Targets (3):
- PLCG1 (phospholipase C gamma 1)
- ABCB6 (ATP binding cassette subfamily B member 6 (LAN blood group))
- CHRM4 (cholinergic receptor muscarinic 4)
